Organism: Homo sapiens
Source: Probes & Drugs

Targets (8):
- AMPC: biochemical pActivity 5.6
- FFP: biochemical pActivity 4.55
- LEF: biochemical pActivity 5.3
- LMNA (lamin A/C): biochemical pActivity 5.75
- MAPT (microtubule associated protein tau): biochemical pActivity 4.88
- NPSR1 (neuropeptide S receptor 1): biochemical pActivity 5.7
- RORC (RAR related orphan receptor C): biochemical pActivity 4.7
- TSHR (thyroid stimulating hormone receptor): biochemical pActivity 4.6

Compound: PD232053
